Organism: Homo sapiens
Source: Enrichr library Virus-Host PPI P-HIPSTer 2020
Set type: human proteins that interact, or are predicted to interact, with a virus or viral protein
Resource: http://phipster.org/

Genes (27):
BRCA1, CCL11, CCL13, CCL17, CCL2, CCL22, CCL3, CCL3L1, CCL4, CCL4L1, CCL5, CCL8, CX3CL1, GRB2, SFN, SRC, STAT1, STAT3, TERF1, TERF2, VCAM1, YWHAB, YWHAE, YWHAG, YWHAH,
YWHAQ, YWHAZ

Set: Cowpox virus CPXV014 protein (gene: CPXV014 CDS)
